microRNA set: C15orf40
Species: Homo sapiens
Database: miEAA, NPInter precursor

microRNAs (4):
hsa-mir-98 hsa-mir-191 hsa-mir-122 hsa-mir-196a-2
